GO term: Rpd3L-Expanded complex
Species: Saccharomyces cerevisiae S288C
Database: Gene Ontology annotations
Description: A protein complex that contains a histone deacetylase and is part of the chromatin remodeling machinery. In Saccharomyces cerevisiae this complex contains the Rpd3p, Sin3p, Ume1p, Pho23p, Sap30p, Sds3p, Cti6p, Rxt2p, Rxt3p, Dep1p, Ume6p, Ash1p, Dot6p, Snt1, Sif2p, Set3p, Hos2p, Tos4p and Tod6p proteins.
Identifier: GO:0070210
Synonyms: Clr6-LE complex
Parent terms: is a histone deacetylase complex; part of nuclear chromosome; part of chromatin
Aspect: cellular component
Evidence codes: HDA high-throughput direct assay; IBA biological aspect of ancestor

Genes annotated directly (19):
- ASH1 (DNA-binding transcription repressor ASH1): part of, HDA PMID:19040720
- CTI6 (Cti6p): part of, HDA PMID:19040720; IBA
- DEP1 (Rpd3L histone deacetylase complex subunit DEP1): part of, HDA PMID:19040720
- DOT6 (Dot6p): part of, HDA PMID:19040720
- HOS2 (histone deacetylase HOS2): part of, HDA PMID:19040720; IBA
- PHO23 (Pho23p): part of, HDA PMID:19040720
- RPD3 (histone deacetylase RPD3): part of, HDA PMID:19040720; IBA
- RXT2 (Rxt2p): part of, HDA PMID:19040720
- RXT3 (Rxt3p): part of, HDA PMID:19040720
- SAP30 (Sap30p): part of, HDA PMID:19040720
- SDS3 (Sds3p): part of, HDA PMID:19040720
- SET3 (histone-binding protein SET3): part of, HDA PMID:19040720; IBA
- SIF2 (Sif2p): part of, HDA PMID:19040720; IBA
- SIN3 (transcriptional regulator SIN3): part of, HDA PMID:19040720
- SNT1 (Snt1p): part of, HDA PMID:19040720
- TOD6 (Tod6p): part of, HDA PMID:19040720
- TOS4 (Tos4p): part of, HDA PMID:19040720
- UME1 (Ume1p): part of, HDA PMID:19040720; IBA
- UME6 (DNA-binding transcriptional regulator UME6): part of, HDA PMID:19040720

Genes annotated directly: part of, IBA (7):
FUN19 HAT2 MSI1 SET4 WTM1 WTM2 YOR338W
